# CUT catabolic process

Organism: Mus musculus
Source: Gene Ontology annotations
Aspect: biological process
Evidence codes: IBA biological aspect of ancestor; IEA electronic annotation; ISO sequence orthology

The chemical reactions and pathways resulting in the breakdown of cryptic unstable transcripts (CUTs).

Genes annotated directly (4):
- Dis3 (DIS3 homolog, exosome endoribonuclease and 3'-5' exoribonuclease): involved in, IEA; ISO
- Exosc10 (exosome component 10): involved in, IEA; ISO
- Exosc2 (exosome component 2): involved in, IBA
- Exosc3 (exosome component 3): involved in, IBA; IEA; ISO

Further genes annotated to more specific terms (1):
Zcchc7

Identifier: GO:0071034
Synonyms: cryptic unstable transcript catabolic process
Parent terms: is a RNA catabolic process
Child terms with annotated genes: nuclear polyadenylation-dependent CUT catabolic process (2)
